# LIG4 syndrome ORPHA:99812

Organism: Homo sapiens
Source: Enrichr library Orphanet Augmented 2021
Set type: genes associated with a disease
Resource: http://www.orphadata.org/

Genes (102):
- CAPZA1 (capping actin protein of muscle Z-line subunit alpha 1)
- NAT1 (N-acetyltransferase 1)
- C3orf38 (chromosome 3 open reading frame 38)
- COPB1 (coat protein complex I subunit beta 1)
- PRPF18 (pre-mRNA processing factor 18)
- TMEM267 (transmembrane protein 267)
- TBK1 (TANK binding kinase 1)
- MRPL47 (mitochondrial ribosomal protein L47)
- TRMT10A (tRNA methyltransferase 10A)
- GABPA (GA binding protein transcription factor subunit alpha)
- MTMR6 (myotubularin related protein 6)
- VBP1 (VHL binding protein 1)
- VAMP7 (vesicle associated membrane protein 7)
- OBI1 (ORC ubiquitin ligase 1)
- ABHD13 (abhydrolase domain containing 13)
- WASHC4 (WASH complex subunit 4)
- CENPQ (centromere protein Q)
- SRP54 (signal recognition particle 54)
- TXNDC9 (thioredoxin domain containing 9)
- ABRAXAS2 (abraxas 2, BRISC complex subunit)
- FASTKD3 (FASTK mitochondrial RNA regulator 3)
- CDK7 (cyclin dependent kinase 7)
- SASS6 (SAS-6 centriolar assembly protein)
- C2orf76 (chromosome 2 open reading frame 76)
- NBN (nibrin)
- LYSMD3 (LysM domain containing 3)
- ZUP1 (zinc finger containing ubiquitin peptidase 1)
- LIG4 (DNA ligase 4)
- SNX16 (sorting nexin 16)
- TIPRL (TOR signaling pathway regulator)
- TBC1D23 (TBC1 domain family member 23)
- KIAA1586 (KIAA1586)
- RECQL (RecQ like helicase)
- ZBTB6 (zinc finger and BTB domain containing 6)
- CCDC126 (coiled-coil domain containing 126)
- SCYL2 (SCY1 like pseudokinase 2)
- TMEM126B (transmembrane protein 126B)
- DCPH1 (damage control phosphatase 1)
- KYAT3 (kynurenine aminotransferase 3)
- RIOK2 (RIO kinase 2)
- RRM2B (ribonucleotide reductase regulatory TP53 inducible subunit M2B)
- ATF1 (activating transcription factor 1)
- CASP3 (caspase 3)
- LRRC40 (leucine rich repeat containing 40)
- ARMC1 (armadillo repeat containing 1)
- MANEA (mannosidase endo-alpha)
- NUDCD1 (NudC domain containing 1)
- GTF2H1 (general transcription factor IIH subunit 1)
- IMPA1 (inositol monophosphatase 1)
- GIN1 (gypsy retrotransposon integrase 1)
- PAK1IP1 (PAK1 interacting protein 1)
- CHAC2 (ChaC glutathione specific gamma-glutamylcyclotransferase 2)
- ACTR2 (actin related protein 2)
- PDCD10 (programmed cell death 10)
- ZNF92 (zinc finger protein 92)
- ERCC8 (ERCC excision repair 8, CSA ubiquitin ligase complex subunit)
- TFB2M (transcription factor B2, mitochondrial)
- FPGT (fucose-1-phosphate guanylyltransferase)
- AP1AR (adaptor related protein complex 1 associated regulatory protein)
- FAM114A2 (family with sequence similarity 114 member A2)
- CUL2 (cullin 2)
- COMMD8 (COMM domain containing 8)
- ASNSD1 (asparagine synthetase domain containing 1)
- ATG5 (autophagy related 5)
- LIN9 (lin-9 DREAM MuvB core complex component)
- RAD17 (RAD17 checkpoint clamp loader component)
- ALKBH8 (alkB homolog 8, tRNA methyltransferase)
- TRAPPC13 (trafficking protein particle complex subunit 13)
- RMI1 (RecQ mediated genome instability 1)
- SOCS4 (suppressor of cytokine signaling 4)
- RNF6 (ring finger protein 6)
- METTL18 (methyltransferase 18, RPL3 N3(tau)-histidine)
- NXT2 (nuclear transport factor 2 like export factor 2)
- OTUD6B (OTU deubiquitinase 6B)
- CHUK (component of inhibitor of nuclear factor kappa B kinase complex)
- ZBED8L (ZBED8 like)
- TAF1A (TATA-box binding protein associated factor, RNA polymerase I subunit A)
- GORAB (golgin, RAB6 interacting)
- XRCC4 (X-ray repair cross complementing 4)
- TRMT10C (tRNA methyltransferase 10C, mitochondrial RNase P subunit)
- TMX1 (thioredoxin related transmembrane protein 1)
- POC5 (POC5 centriolar protein)
- RPAP3 (RNA polymerase II associated protein 3)
- C10orf88 (chromosome 10 open reading frame 88)
- HSPA13 (heat shock protein family A (Hsp70) member 13)
- TGDS (TDP-glucose 4,6-dehydratase)
- ATG4C (autophagy related 4C cysteine peptidase)
- TRMT1L (tRNA methyltransferase 1L)
- DPM1 (dolichyl-phosphate mannosyltransferase subunit 1, catalytic)
- NRAS (NRAS proto-oncogene, GTPase)
- MED7 (mediator complex subunit 7)
- GOLT1B (golgi transport 1B)
- RB1 (RB transcriptional corepressor 1)
- JRKL (JRK like)
- METTL4 (methyltransferase 4, N6-adenosine)
- ZCCHC10 (zinc finger CCHC-type containing 10)
- THAP1 (THAP domain containing 1)
- POT1 (protection of telomeres 1)
- NEDD1 (NEDD1 gamma-tubulin ring complex targeting factor)
- UBLCP1 (ubiquitin like domain containing CTD phosphatase 1)
- AL022067
- BORA (BORA aurora kinase A activator)
